Organism: Arabidopsis thaliana
Source: Gene Ontology annotations
Aspect: biological process
Evidence codes: IBA biological aspect of ancestor; IDA direct assay; IEA electronic annotation

Genes annotated directly (1):
- GNA1 (glucose-6-phosphate acetyltransferase 1): acts upstream of or within, IDA PMID:22329777 | involved in, IEA

Genes annotated directly: involved in, IBA (6):
AT3G01620, AT1G12990, AT3G27540, AT1G67880, AT5G14480, AT2G13290

GO term: N-acetylglucosamine metabolic process
The chemical reactions and pathways involving N-acetylglucosamine. The D isomer is a common structural unit of glycoproteins in plants, bacteria and animals; it is often the terminal sugar of an oligosaccharide group of a glycoprotein.
Identifier: GO:0006044
Synonyms: N-acetylglucosamine metabolism
Parent terms: is a amino sugar metabolic process
